Therapeutic Target Database, clinical trial target

Drugs by highest clinical status
Phase 2: CERE-120 (modulator)


Target: Netrin (NET)
